Genitourinary Cancer
Homo sapiens, Enrichr library DisGeNET

Set type: genes associated with a disease
Resource: https://www.disgenet.org

Genes (40):
- GPBAR1 (G protein-coupled bile acid receptor 1)
- MRGPRX4 (MAS related GPR family member X4)
- PRKAR1A (protein kinase cAMP-dependent type I regulatory subunit alpha)
- XIAP (X-linked inhibitor of apoptosis)
- SULT1A1 (sulfotransferase family 1A member 1)
- UHRF1 (ubiquitin like with PHD and ring finger domains 1)
- USP7 (ubiquitin specific peptidase 7)
- CXADRP1 (CXADR pseudogene 1)
- XAF1 (XIAP associated factor 1)
- VN1R17P (vomeronasal 1 receptor 17 pseudogene)
- MRGPRX3 (MAS related GPR family member X3)
- CD274 (CD274 molecule)
- EGFR (epidermal growth factor receptor)
- FZD4 (frizzled class receptor 4)
- CDKN2A (cyclin dependent kinase inhibitor 2A)
- APC (APC regulator of Wnt signaling pathway)
- BCL2 (BCL2 apoptosis regulator)
- ARR3 (arrestin 3)
- TIMP3 (TIMP metallopeptidase inhibitor 3)
- GSTP1 (glutathione S-transferase pi 1)
- GPR166P (G protein-coupled receptor 166, pseudogene)
- CXADR (CXADR cell adhesion molecule)
- TRIM13 (tripartite motif containing 13)
- MGMT (O-6-methylguanine-DNA methyltransferase)
- GPR151 (G protein-coupled receptor 151)
- ADAM15 (ADAM metallopeptidase domain 15)
- NR1I3 (nuclear receptor subfamily 1 group I member 3)
- ALAD (aminolevulinate dehydratase)
- CSF2 (colony stimulating factor 2)
- WNT7A (Wnt family member 7A)
- TP53 (tumor protein p53)
- DNMT1 (DNA methyltransferase 1)
- LPAR3 (lysophosphatidic acid receptor 3)
- MRGPRX1 (MAS related GPR family member X1)
- TERT (telomerase reverse transcriptase)
- SPG7 (SPG7 matrix AAA peptidase subunit, paraplegin)
- CASR (calcium sensing receptor)
- GPRC6A (G protein-coupled receptor class C group 6 member A)
- OXER1 (oxoeicosanoid receptor 1)
- LGR6 (leucine rich repeat containing G protein-coupled receptor 6)
